Organism: Rattus norvegicus
Source: Gene Ontology annotations
Aspect: cellular component
Evidence codes: IEA electronic annotation

Genes annotated directly (2):
- Lamb3 (laminin subunit beta 3): part of, IEA
- Lamc2 (laminin subunit gamma 2): part of, IEA

GO term: laminin-3B32 trimer
A laminin complex composed of alpha3B, beta3 and gamma2 polypeptide chains.
Identifier: GO:0061801
Synonyms: laminin 3B32 complex; laminin-5B complex
Parent terms: is a laminin trimer
